Organism: Homo sapiens
Source: Harmonizome dataset DISEASES Text-mining Gene-Disease Association Evidence Scores
Set type: disease
Association: gene-disease associations from automated text-mining of biomedical literature
Measurement: association by text-mining

Genes (316):
KRT20, KRT7, CDX2, TYMS, HRAS, TP53, IL2, KRAS, NRAS, SI, CAMK2N2, ODAD3, ABCB1, CASP3, CHST4, CA7, CDH1, MSH2, MUC2, SPACA5, ODC1, NTS, RAB2B, DHFR, TGFB1,
PPM1H, MAP3K7CL, B3GNT7, PTGS2, BAX, ABCA9, ABCA10, ABCA6, QTMAN, CCND1, MLH1, ZFTRAF1, CEACAM6, SENP3, DCD, MCM4, LGALS7, RHOT2, SYNE1, VANGL1, TOP1, BCAP29, NDUFAF2, PCNA, TNF,
ST6GAL1, GAST, CHST5, KPTN, CASP9, ZDHHC9, RTN4RL2, PMS2, ZNF135, PLBD2, ABCA5, KCTD12, PCSK9, CD86, RRM2B, LEMD1, NR1I2, CALB2, MSH6, CPZ, ADAP2, MRPS7, PFKFB3, PROM1, PUF60,
MCRIP2, CDKN1A, GSTA1, FURIN, QTRT1, ABCA8, COL13A1, UPP1, MAP7, BTF3, CGN, PCSK6, CHRDL2, ITGA2, ERBB2, MLKL, ALDH1B1, CASP8, ANXA5, SMAD4, TPT1, PLEKHB1, GRIN3B, ABCC3, CHKA,
DNTT, TOPORS, SUPT20H, IL11RA, NAP1L1, APOLD1, TRAPPC10, GSTA2, ALPG, ALPP, ALPL, KDM3A, CLDN1, ENPP7, AKT1, PNPT1, CLDN7, FCGBP, BCL2L1, FOS, IGFBP7, VEGFA, UGT1A10, UGT1A8, H3-3A,
H3-3B, UGT1A5, GAL, UGT1A4, PDCL2, FUT3, EGFR, IFNA1, TCN1, PF4V1, CREB3L4, MCM7, MAGEE1, ALB, PLAUR, TNFSF10, GSTA3, NAGPA, LGALS3, GSTA4, SELENOW, UGT1A7, UGT1A9, HEXB, RGCC,
CD4, TMPRSS11D, LYPD3, TSPO, HOXB9, MTCH2, FPGS, ELAC2, CHGA, FUT4, SMAD2, GUSB, HLA-B, VIP, CYP3A4, CAV2, GNAI2, UNG, PCCA, NQO1, POLI, TMEFF2, SNCG, SELL, RHD,
ARSH, FN1, UGT1A1, NHP2, M6PR, H3-7, FASLG, SMAD7, CD58, CYP1A1, PLS1, RAB2A, HSPH1, CAT, PRDX6, CCNB1, CNMD, CSN1S1, HSP90B1, NKX2-1, GLB1, SRC, MUC5B, CDKN1B, ESR2,
CTNND1, TUBB2A, FUT6, DDT, CYTL1, MAPK8, ASCL2, MCM2, GRM8, HSPA9, H1-5, TGFBR2, ACVR2B, POLR2A, RRM2, AHR, MTDH, RIPK3, IL1B, PDE3A, JUN, GLG1, ETHE1, FABP6, LALBA,
GSN, NTSR1, TRO, PDP1, SYP, TUBB, CALCOCO2, MMP2, DNASE1L3, GRPR, FKBP4, AP1G1, CFAP410, SLC2A6, TANK, GART, CES2, TBPL1, TCN2, PPP1R9B, PDCD4, CCNC, EPRS1, SLC31A1, JUP,
IGF2, ST6GALNAC3, MAN2B1, ADM2, CSE1L, AGO1, CD44, CDK4, FLOT2, UGT1A3, MYCL, OLFM4, MX1, B4GALT1, ANPEP, MYC, NBPF1, MCM6, CAMK2G, CSF2, CYP2B6, FAP, CCM2, IL17C, CLDN18,
GRIK4, HSPA1A, P2RY6, FBN2, ST6GALNAC1, COASY, PSMB4, LOX, HSPA4, ABCA2, SLC22A3, IGF1, BMP5, FBXO32, KDR, HMGA2, GFRA1, SLCO1C1, SDF4, CDK2, FASN, BIRC5, IFNG, TRADD, GP6,
SCX, MYL12A, LGALS4, TJP1, DSP, PARP1, NEU2, CDK1, IGHV3-30, TGM1, SLCO4A1, ATR, BBS2, GP5, PIWIL1, CTNNBIP1

Set: colon adenocarcinoma
A colon carcinoma that derives_from epithelial cells of glandular origin. (Human Disease Ontology, DOID_234)
